# cupric ion binding (GO:1903135)

Organism: Mus musculus
Source: miEAA, GO Annotations indirect mature

microRNAs (10):
mmu-miR-149-5p, mmu-miR-223-3p, mmu-miR-301b-3p, mmu-miR-340-5p, mmu-miR-425-5p, mmu-miR-488-3p, mmu-miR-743a-3p, mmu-miR-743b-3p, mmu-miR-758-3p, mmu-miR-9-5p
